mras
Homo sapiens, Harmonizome dataset GeneRIF Biological Term Annotations

muscle RAS oncogene homolog. This gene encodes a member of the Ras family of small GTPases. These membrane-associated proteins function as signal transducers in multiple processes including cell growth and differentiation, and dysregulation of Ras signaling has been associated with many types of cancer. The encoded protein may play a role in the tumor necrosis factor-alpha and MAP kinase signaling pathways. Alternatively spliced transcript variants encoding multiple isoforms have been observed for this gene. [provided by RefSeq, Nov 2011] (NCBI Entrez Gene Database, 22808)

Set type: biological term
Association: gene-biological term associations from literature-supported statements describing functions of genes
Measurement: association by literature curation

Genes (8):
MRAS HNF1A SHOC2 BMP2 RHOC SCRIB HRAS PLXNB1
